microRNA set: GO0016023 cytoplasmic membrane bounded vesicle
Species: Rattus norvegicus
Database: miEAA, miRWalk GO mature

microRNAs (6):
rno-let-7d-5p, rno-miR-124-3p, rno-miR-134-5p, rno-miR-21-5p, rno-miR-214-3p, rno-miR-376b-5p
